Organism: Homo sapiens
Source: Harmonizome dataset DISEASES Text-mining Gene-Disease Association Evidence Scores
Set type: disease
Association: gene-disease associations from automated text-mining of biomedical literature
Measurement: association by text-mining

Genes (29):
- AFP (alpha fetoprotein)
- KPNA2 (karyopherin subunit alpha 2)
- LNPEP (leucyl and cystinyl aminopeptidase)
- HOXB7 (homeobox B7)
- GPC3 (glypican 3)
- PTHLH (parathyroid hormone like hormone)
- INHA (inhibin subunit alpha)
- ENO2 (enolase 2)
- ALPP (alkaline phosphatase, placental)
- SALL4 (spalt like transcription factor 4)
- ALPG (alkaline phosphatase, germ cell)
- ALPL (alkaline phosphatase, biomineralization associated)
- MSX2 (msh homeobox 2)
- BRCA1 (BRCA1 DNA repair associated)
- DICER1 (dicer 1, ribonuclease III)
- PGR (progesterone receptor)
- KRT7 (keratin 7)
- ANXA2 (annexin A2)
- WT1 (WT1 transcription factor)
- KIT (KIT proto-oncogene, receptor tyrosine kinase)
- BRCA2 (BRCA2 DNA repair associated)
- SOX2 (SRY-box transcription factor 2)
- SRY (sex determining region Y)
- FGFR2 (fibroblast growth factor receptor 2)
- CSH1 (chorionic somatomammotropin hormone 1)
- CSH2 (chorionic somatomammotropin hormone 2)
- GSTA1 (glutathione S-transferase alpha 1)
- GFAP (glial fibrillary acidic protein)
- ESR1 (estrogen receptor 1)

Gene list: malignant ovarian germ cell neoplasm
